# GBX1 (gastrulation brain homeobox 1)

Organism: Homo sapiens
Source: ChEA3 tissue library, upper GI
Content: genes co-expressed with the factor in samples of this tissue

Co-expressed genes (300):
UNC93B4 RP11-132A1.6 LYPLA1P2 RP11-678B3.1 AC093698.4 RP3-344J20.1 IGLVIVOR22-1 SRSF1P1 RP11-789L4.1 GSC2 XAGE2 FGF3 PDHA2 CH17-38B12.4 SNX18P27 SPEM1 RP11-25D10.2 OR2H5P RP4-663N10.3 KRTAP20-4 OR1Q1 AC034198.7 RP11-373A6.1 RP11-754I20.1 CBX3P6
HIGD1AP9 MC3R AP000705.6 WI2-2118C23.2 KRTAP6-3 KRTAP19-4 RP11-613H2.3 RP11-163O19.1 LL22NC03-22A12.9 MTHFD2P5 CTB-14A14.1 RP11-382B18.6 SDR42E1P1 DPP3P1 MOCS1P1 RP11-811I15.1 IGHV7-40 OR2B7P EIF4EBP2P2 CDRT15P10 RP11-359P18.7 CABYRP1 AKAP8P1 CTD-2347I17.1 ATP5PBP4
CNN2P12 CSTP1 SPEM2 SEPHS1P7 OR7E83P ZBED1P1 GS1-388B5.3 RAD23BP2 MTATP6P16 COX11P1 CST11 RP11-129H15.1 PGAM5P1 HIF1AP1 RP1-154J13.3 AC023347.2 MTND3P10 RP11-369J21.11 OR4C49P RP11-419M24.4 RP11-232D9.1 KRTAP12-4 RP11-498E11.2 RP11-666A20.3 USP12PY
RP11-312J18.7 ZKSCAN8P2 SLC25A51P1 HLA-DRB9 RPSAP68 OR5BQ1P GAPDHP19 RP11-277E18.2 RP11-174C7.3 GRAMD4P5 RP11-160N1.8 PGGT1BP2 KRTAP21-2 RP11-444C12.1 RP11-167P23.4 RP11-328P23.2 VN1R13P RP11-136I13.2 KRTAP19-3 RP1-52J10.9 RP11-56P9.10 RP13-379L11.3 KRTAP20-2 RP11-511B7.1 SLC31A1P1
SIX6 FAM27E4 GSTM5P1 CTD-2516K3.3 SIGLEC20P RP11-719K4.7 TRBV20OR9-2 PRAMEF12 TEX44 RP11-316J7.4 ACTRT1 TBC1D3P1 CCT4P1 RP11-361A23.3 AC114973.1 PGAM1P1 OR7E149P RP11-554D14.5 IGHVIII-38-1 RP11-5N11.1 RP11-603B13.1 GYG1P2 RP11-501H19.2 AC009945.4 AC087499.5
RP11-14J16.1 COX6B1P7 RP1-20N2.7 C2orf69P1 RP11-748H22.2 RP11-342M1.6 FAM170B RP11-524L6.2 PRYP1 RP11-561C5.7 ABITRAMP1 C2orf69P3 RP11-288C17.3 RPL26P20 KRTAP6-1 SRMP1 KRTAP19-7 KB-1410C5.1 AC068538.2 RP11-38J22.2 HSPD1P15 CYCSP11 RP3-481A17.1 RP1-59B16.1 RP11-399L7.3
RP11-405F3.2 RP11-282M16.1 CEACAMP11 ZNF92P1Y VN1R37P IGHVIII-82 COX8C RP11-15D14.1 RP5-1170D6.1 AC079987.2 GK2 TBC1D3P7 IGLV11-55 RP11-93B21.1 SNURFL BANF1P5 ARL2BPP8 RP11-447E20.1 OR5D14 CCT7P2 RAP1BP2 MTND4LP2 OR7G2 CTD-2593A12.4 OR56B2
XXBAC-BPG299F13.16 CTD-2526L21.2 UBE2V1P4 RP11-101K23.1 RP11-81H14.4 UBFD1P1 OR1I1 IGHV3OR16-7 RP4-581F12.1 BMP15 RP11-420H19.1 CH17-132F21.4 RP3-492P14.2 CDY6P AC002075.3 GHC-602D8.2 FAM47B OR4R3P OR51AB1P USP17L14P RP11-113D19.9 MRPS33P4 OFD1P8Y MTND3P3 AL133247.3
GCNT1P2 CTD-3244O18.5 KRTAP22-1 OR2T10 RP11-424E7.5 RP11-467N20.11 RP3-406C18.2 RP11-753E22.3 RP11-182J1.11 RP11-420O16.2 OR4M2 AC104772.1 TRMT112P1 GUSBP10 RP11-432I13.5 RP11-1252D15.1 RP5-967N21.2 RP4-673D20.4 OR6J1 RRM2P4 AC093084.1 RP13-77O11.11 CTD-3093M3.1 RP11-485B17.3 RP1-81D8.5
RP11-252O18.2 UBE2V1P6 RP4-738P15.4 PPIL1P1 RP11-203F10.1 TRBV25OR9-2 RP11-471M2.4 RP11-803B1.3 ZNF736P7Y RP1-288M22.1 RP11-1217F2.21 PABPC1P9 OR4K12P RP11-321E2.9 RP11-499O7.4 TPM3P3 SERF1AP1 OR4A6P AC006499.6 AC007064.25 RP11-701P16.3 RP11-409O11.3 VN1R104P CTB-118P15.3 RFPL4AP1
RP11-489M13.2 RP11-547L9.1 AC004911.2 RPL31P53 CTD-2269E23.2 RP11-748L13.2 HMGB1P38 PPY2P RP11-402P6.5 NDUFA5P1 OSTCP6 RP11-702M1.2 AC073869.2 AC007274.2 RPL32P35 RP11-758G22.1 SDCBPP3 TRAF6P1 PSAT1P4 REXO1L2P AC134915.1 RP11-366M4.12 LL0XNC01-138C3.2 BMS1P19 RP11-54P19.1
LYPLA2P1 OR13K1P CH507-210P18.3 CTD-3074O7.7 RP11-402P6.3 RP11-402P6.4 HOMER2P2 PPBPP2 VN1R51P RP11-363I22.3 ILF2P2 RP4-630J13.1 CYP11B2 OR8K3 ALDH7A1P4 RP11-232D9.4 TRAJ51 NIPA2P5 DIS3L2P1 FAM90A23 CTB-161M19.1 NDUFA5P8 AC127391.3 MTND5P41 OR5AS1
